Organism: Homo sapiens
Source: Harmonizome dataset DisGeNET Gene-Disease Associations
Set type: disease
Association: gene-disease associations curated from genetic association studies
Measurement: genetic association by data aggregation from genome-wide association and other genetic association studies

Genes (328):
PXN, PTHLH, RPS6KA6, NR5A2, CD44, IL17A, GRN, ARSA, VDR, DUSP7, DCAF1, ECT2, CD24, MSN, WBP2, SRSF6, RPS6KA3, CYP17A1, CCND1, STAT1, FOSL1, ETS1, CDX2, MMP14, FLOT2,
MAPT, AGFG1, FOXM1, TP53INP2, FOXC1, AREG, E2F1, PIK3CB, TSC1, TGFBR2, MUC1, TK1, TOX3, GLI1, TLR4, NNAT, HSD17B1, CRH, COMT, SPDEF, PGR, PIP, PIK3CD, CIP2A, GRAP2,
OSM, NF2, HSF1, RIPK1, PPARG, TADA3, EEIG1, CD274, TWIST1, CYP19A1, TP53, FGF2, TCF4, CXCR4, PLAAT4, POLDIP2, TYMP, NR0B1, LHCGR, PLAT, FBXL22, FLT1, ANGPT2, VIM, STMN1,
TARBP2, HDAC6, ALDH1A1, PTK6, RET, CALM2, RPAIN, GSTP1, ESR1, CDKN2A, PHB2, STAT5A, SLC25A3, MXD1, IKBKE, TRIM29, HDAC9, CRHR2, CYB5R3, FOXA1, CREBBP, SPP1, PTPRA, SEPTIN4, LINC02210-CRHR1,
EPCAM, PPIF, GJB2, SHMT2, EPRS1, VEGFA, MDM4, ERBB3, CTNNB1, IGF2R, IGF1R, FKBP4, GHRH, TLR9, RRM2, PSG1, MTOR, NOS2, CDT1, HSP90AB1, TFF3, SPHK2, RRAS2, FXYD5, KIF2C,
ZNF217, ACTB, CRB3, JAG1, IFNA13, CYP24A1, PIK3CA, RASAL2, KIF18A, TRIP10, USP9X, FGF1, GSTK1, NR3C1, YAP1, PTGS2, PVR, TRMT61B, IDO1, PTEN, MYC, WWC1, SIRT1, GLB1, KDM5B,
PLCD1, EGF, BMP6, RIGI, CYP1A1, UGT1A1, BCL2, MT1E, WDR43, TRPV6, EZH2, IFNA1, TXNRD1, AKT1, CHP1, SOX2, PPIL3, CRY2, ESRRG, STAT5B, PIK3CG, FKBPL, SDC2, S1PR4, OCA2,
LGALS3BP, EPHB2, TNFSF10, PDE4D, TNFSF11, PELP1, CCN5, MGMT, GRB2, NCOA3, MAPK3, KDR, PSAT1, AIMP2, FGFR2, TP53BP1, ALCAM, IRS1, MAP3K11, LOX, HOXC10, ELAVL2, ABCG2, E2F4, CCR7,
RBBP8, ARNT, ADRM1, P2RX5, IFNB1, ATM, EGFR, BRCA1, GSK3B, HSPA5, CCN1, MAP3K1, CXCL1, EP300, CRK, IGF1, SOCS7, ITGB3, S100B, G0S2, AR, GPER1, EMSY, CXXC5, PCNA,
GATA3, SLCO6A1, ACSL5, AHSA1, ROBO3, DDB2, SPHK1, PADI2, JMJD6, DUSP4, PRKAG3, MECOM, REG1A, CLPTM1L, RUNX1, TNFRSF11B, ST14, CCDC170, ST8SIA1, RIPK3, DCTN3, PKM, GLS, DLC1, COL1A1,
PRL, PARVA, RGCC, FYN, MAD1L1, INCENP, FGFR1, STAT3, RNF19A, HSP90AA1, CRHR1, KLF5, HOXB13, ADAMTS2, CETP, BRCA2, MDM2, WDR7, PON1, MGP, MT-CO2, SCO2, GHR, IL6, PRNP,
INHBB, CDK4, DYNC1H1, PHLDA1, TPT1, UBASH3B, AGR2, PTPRU, PSCA, S100A7, AHR, AKR1C1, CD82, E2F8, DEK, SLC5A5, MASTL, LEP, ERBB2, TNFRSF11A, ATF4, MAP2K1, NEUROD1, CYP1B1, MAPK1,
BMP7, RAB31, AGO2, TERT, PDGFRB, PBX1, CLIC3, NFIB, EPAS1, ESRP1, SIPA1, ANKLE2, LAMTOR5, PRB2, TNF, RAB27B, PRDX1, S1PR2, CDH1, CCL2, CXCL8, POU5F1, CENPI, SP1, GREM1,
MAPK14, CTSD, DAB2

Gene list: Estrogen Receptor-Negative Breast Cancer
Link: https://www.disgenet.org/browser/0/1/0/C4733092
